Organism: Homo sapiens
Source: miEAA, TransmiR Transcription factors precursor

microRNAs (4):
hsa-mir-3648-2, hsa-mir-4485, hsa-mir-10396a, hsa-mir-663a

microRNA set: PRKDC
